# calmodulin-lysine N-methyltransferase activity

Organism: Danio rerio
Source: Gene Ontology annotations
Aspect: molecular function
Evidence codes: IBA biological aspect of ancestor; IEA electronic annotation

Catalysis of the reaction: S-adenosyl-L-methionine + calmodulin L-lysine = S-adenosyl-L-homocysteine + calmodulin N6-methyl-L-lysine.

Genes annotated directly (1):
- camkmt (calmodulin-lysine N-methyltransferase): enables, IEA; IBA

Identifier: GO:0018025
Parent terms: is a protein-lysine N-methyltransferase activity
